Organism: Drosophila melanogaster
Source: Alliance of Genome Resources disease annotations
Evidence codes: IEA electronic annotation

Associated genes (1):
- if (inflated): implicated via orthology, IEA based on Itga9 (Mmu)

Disease: congenital chylothorax
A pleural disease characterized by the accumulation of chyle within the pleural space leading to respiratory distress, malnutrition and immunological compromise, either immediately after birth or within the first few weeks of life.
Identifier: DOID:0060646
Synonyms: congenital hydrothorax
Parent terms: is a physical disorder; is a Chylothorax
